Set: JIL-1
Species: Drosophila melanogaster
Database: FlyEnrichr library GO Biological Process 2018
Set type: genes annotated to a Gene Ontology biological process

Genes (66):
- CG32022 (uncharacterized protein)
- E2f2 (E2F transcription factor 2)
- LIMK1 (LIM domain kinase 1)
- elg1 (enhanced level of genomic instability 1)
- phtm (phantom)
- ari-1 (ariadne 1)
- bgcn (benign gonial cell neoplasm)
- crb (crumbs)
- Pfdn2 (Prefoldin 2)
- M6 (M6)
- pAbp (poly(A) binding protein)
- lov (jim lovell)
- Trl (Trithorax-like)
- spn-D (spindle D)
- otu (ovarian tumor)
- sqz (squeeze)
- squ (squash)
- ovo (ovo)
- spn-B (spindle B)
- Cdc42 (Cell division cycle 42)
- mip40 (Myb-interacting protein 40)
- mael (maelstrom)
- Mbs (Myosin binding subunit)
- armi (armitage)
- msn (misshapen)
- lin-28 (lin-28)
- kra (krasavietz)
- Hsp60C (Heat shock protein 60C)
- dap (dacapo)
- mts (microtubule star)
- Top1 (Topoisomerase 1)
- sqd (squid)
- Prat (Phosphoribosylamidotransferase)
- drd (drop dead)
- ecd (ecdysoneless)
- dsh (dishevelled)
- spo (spook)
- raptor (raptor)
- Stat92E (Signal-transducer and activator of transcription protein at 92E)
- mus301 (mutagen-sensitive 301)
- vas (vasa)
- gig (gigas)
- endos (endosulfine)
- Eip74EF (Ecdysone-induced protein 74EF)
- pip (pipe)
- mdy (midway)
- Dlic (Dynein light intermediate chain)
- Pka-C1 (Protein kinase, cAMP-dependent, catalytic subunit 1)
- dom (domino)
- nsl1 (non-specific lethal 1)
- HDAC1 (Histone deacetylase 1)
- spn-E (spindle E)
- EcR (Ecdysone receptor)
- eIF4A (eukaryotic translation initiation factor 4A)
- EDTP (Egg-derived tyrosine phosphatase)
- spn-A (spindle A)
- snf (sans fille)
- Lar (Leukocyte-antigen-related-like)
- Chd1 (Chromodomain-helicase-DNA-binding protein 1)
- stil (stand still)
- neb (nebbish)
- mago (mago nashi)
- Sry-delta (Serendipity delta)
- Ddx1 (Dead-box-1)
- fbl (fumble)
- Rab11 (Rab11)
